Organism: Homo sapiens
Source: miEAA, NPInter mature

microRNAs (2):
- hsa-miR-3170
- hsa-miR-193b-3p

microRNA set: PDE6A
